Disease: cataract 16 multiple types
Species: Rattus norvegicus
Database: Alliance of Genome Resources disease annotations
Description: A cataract that has material basis in heterozygous or homozygous mutation in the CRYAB gene on chromosome 11q.
Identifier: DOID:0110250
Synonyms: CATARACT, CONGENITAL LAMELLAR; CTRCT16
Parent terms: is a autosomal dominant disease; is a autosomal recessive disease; is a cataract
Evidence codes: IEA electronic annotation

Associated genes (1):
- Cryab (crystallin, alpha B): implicated via orthology, IEA based on CRYAB (Hsa), Cryab (Mmu)
